Organism: Homo sapiens
Source: CellMarker 2.0
Tissue: Kidney
Condition: normal

Marker genes (5):
- AQP2 (aquaporin 2): experiment (PMID 33936064, 34687145)
- AQP3 (aquaporin 3 (Gill blood group)): experiment (PMID 33936064, 34687145)
- TMEM213 (transmembrane protein 213): experiment (PMID 34795664)
- FXYD4 (FXYD domain containing ion transport regulator 4): experiment (PMID 32107344, 34687145)
- SCNN1G (sodium channel epithelial 1 subunit gamma): experiment (PMID 32669324)

Cell type: Principal cell, Kidney
Cell Ontology: CL:0005009
Papers: Single cell transcriptomics identifies focal segmental glomerulosclerosis remission endothelial biomarker. JCI insight 2020 (PMID 32107344) | Harnessing Expressed Single Nucleotide Variation and Single Cell RNA Sequencing To Define Immune Cell Chimerism in the Rejecting Kidney Transplant. Journal of the American Society of Nephrology : JASN 2020 (PMID 32669324) | A Partial Picture of the Single-Cell Transcriptomics of Human IgA Nephropathy. Frontiers in immunology 2021 (PMID 33936064) | Multiplexed droplet single-cell sequencing (Mux-Seq) of normal and transplant kidney. American journal of transplantation : official journal of the American Society of 2021 (PMID 34687145) | Integrative Omics Analysis Unravels Microvascular Inflammation-Related Pathways in Kidney Allograft Biopsies. Frontiers in immunology 2021 (PMID 34795664)
